leucine biosynthetic process (GO:0009098)
Danio rerio, FishEnrichr library GO Biological Process GeneRIF Predicted zscore

Set type: genes predicted for the term from their co-expression with genes already linked to it

Genes (74):
ep300a, rock2a, mical2a, ephb4b, kdm6ba, ppp2r3a, amotl2a, mmp15b, clcn2b, plxnb2a.1, tjp1a, abrab, kank3, frem1b, vclb, cdh5, zdhhc16a, kdr, pdgfra, wwtr1, itga8, myh10, disp1, ldb2a, trpv4,
fgfr2, pdlim5a, sptan1, epas1b, itgb1a, lrp5, fgfr1a, notch1b, macf1a, il6st, mxtx2, scrib, ephb4a, pdgfrb, pcdh17, wnt5b, ntrk3a, tgfb1a, tie1, gata4, col12a1a, sox9a, fermt2, sox5, agtpbp1,
erbb2, tgfb2, prdm5, myo18ab, csrp1a, heg1, ltbp3, hspg2, eng, fbn3, jag1b, col12a1b, zbtb4, tbx20, itga5, ror2, tet1, brd2a, quob, hmcn2, mmp15a, onecut1, stat3, kdrl
